Transcription factor: Supt16 (SPT16, facilitates chromatin remodeling subunit)
Species: Mus musculus
Database: TransmiR v3, ChIP-seq

Level 1: binding at a predicted promoter (3):
- mmu-mir-101c
- mmu-mir-6236
- mmu-mir-6911
